# TG(22:1(13Z)/22:0/22:5(4Z,7Z,10Z,13Z,16Z))

Organism: Homo sapiens
Source: Harmonizome dataset HMDB Metabolites of Enzymes
Set type: metabolite
Association: protein-metabolite associations by manual literature curation
Measurement: association by literature curation

Genes (34):
APOA1, APOA4, APOA5, APOB, APOC3, APOE, CD36, CEL, CES1, CETP, CPT1A, CPT1B, CPT2, DGAT1, DGAT2, LIPA, LIPC, LIPE, LIPF, LIPG, LPL, MGLL, MOGAT1, MOGAT2, MOGAT3,
MTTP, P4HB, PLB1, PNLIP, PNLIPRP1, PNLIPRP2, PNPLA3, PNPLA4, SLC27A1

Link: http://www.hmdb.ca/metabolites/HMDB51502
